Organism: Pseudomonas aeruginosa PAO1
Source: iModulonDB, dataset precise364
Method: independent component analysis of an RNA expression compendium
Expression variance explained: 0.56%

Member genes:
- coxB (PA0105): cytochrome C oxidase subunit II [Energy production and conversion]
- coxA (PA0106): cytochrome C oxidase subunit I [Energy production and conversion]
- PA0107: cytochrome C oxidase assembly protein [Post-translational modification, protein turnover,and chaperones]
- coIII (PA0108): cytochrome C oxidase subunit III [Energy production and conversion]
- PA0110: hypothetical protein [Function unknown]
- PA0111: hypothetical protein [Function unknown]
- PA0112: hypothetical protein [Post-translational modification, protein turnover,and chaperones]
- PA0113: protoheme IX farnesyltransferase [Post-translational modification, protein turnover,and chaperones]
- PA0541: hypothetical protein [Energy production and conversion]
- PA0713: hypothetical protein [Function unknown]
- PA1123: hypothetical protein [Function unknown]
- PA1190: hypothetical protein [Function unknown]
- PA1549: cation-transporting P-type ATPase [Inorganic ion transport and metabolism]
- PA1550: hypothetical protein [Function unknown]
- PA1551: ferredoxin [Energy production and conversion]
- PA1852: hypothetical protein
- PA2381: hypothetical protein [Function unknown]
- PA3785: hypothetical protein [Function unknown]
- PA3928: hypothetical protein [Function unknown]
- cioB (PA3929): cyanide insensitive terminal oxidase [Energy production and conversion]
- cioA (PA3930): cyanide insensitive terminal oxidase [Energy production and conversion]

iModulon: RoxR iModulon
Regulator: RoxR
Function: Cytochrome oxidases
Category: Energy Metabolism
Overlap with the known regulon: precision 14%, recall 100%
